Organism: Mus musculus
Source: MSigDB 2026.2.Mm, Mammalian Phenotype Ontology

Members (19):
Smad3, Fermt1, Muc13, Muc2, Tgfb1, Runx3, Cbfa2t2, Efs, Epcam, Agr2, Lgals3, Tnf, Spdef, Inpp5d, Il4, Rc3h1, Il10, Il13, Abcc4

Set: MP_SMALL_INTESTINAL_INFLAMMATION
local accumulation of fluid, plasma proteins, and leukocytes in the small intestine
Exact source: MP:0003306
